# PIGH

Organism: Homo sapiens
Source: miEAA, miRTarBase mature

microRNAs (3):
hsa-miR-2682-3p, hsa-miR-6781-3p, hsa-miR-7-5p
